microRNA set: regulation of embryonic development
Species: Mus musculus
Database: miEAA, miRPathDB GO Biological process mature

microRNAs (3):
- mmu-miR-291b-5p
- mmu-miR-291a-5p
- mmu-miR-503-5p
